Organism: Homo sapiens
Source: Alliance of Genome Resources disease annotations
Evidence codes: IAGP association of genotype and phenotype

Associated genes (1):
- NEK2 (NIMA related kinase 2): implicated, IAGP

Disease: retinitis pigmentosa 67
A retinitis pigmentosa that has material basis in mutation in the NEK2 gene on chromosome 1q32.
Identifier: DOID:0110359
Synonyms: NEK2-RELATED CONDITION; RP67
Parent terms: is a retinitis pigmentosa
